Epinephelus awoara: curated Gene Ontology annotations
Source: UniProt-GOA
Evidence codes: ISS sequence or structural similarity

cytoskeleton (cellular component, GO:0005856)
- J7G4L9 (Beta-actin): located in, ISS

dense body (cellular component, GO:0097433)
- J7G4L9: located in, ISS

focal adhesion (cellular component, GO:0005925)
- J7G4L9: located in, ISS

plasma membrane (cellular component, GO:0005886)
- J7G4L9: located in, ISS
